Organism: Homo sapiens
Source: Enrichr library Rummagene transcription factors
Set type: gene sets mined from supplementary tables of open-access papers
Resource: https://rummagene.com/

Genes (503):
AARS1, ABCA3, ABCC3, ABLIM2, ABLIM3, ABTB1, ACSL5, ADAMTS13, ADAMTS14, ADGRA2, ADGRB2, ADGRF1, ADM2, ADSS1, AFDN, AGA, AHNAK2, AIF1L, ALDH3A1, ALDH3B1, ALKBH7, ALOX12B, ALOX5, ALPG, ALPI,
ALPK1, ALPP, ALS2CL, AMN, ANGPT2, ANKRD9, ANO1, ANXA1, ANXA9, APOA2, APOD, APOL6, AQP1, ARHGEF10L, ARHGEF2, ARRDC4, ARSG, ASGR1, ASNS, ASS1, ATF4, ATP10B, ATP2C2, ATP8B2, AXL,
AZGP1, BAIAP2L2, BBC3, BCAM, BCAN, BCL6, BDKRB2, BICDL2, BTG2, CACNG6, CALCOCO1, CAPN5, CAPN8, CARD11, CARF, CARS1, CBX4, CBX7, CCDC85B, CCL5, CD22, CD83, CDC42EP5, CDH11, CDK18,
CDKN1C, CEACAM1, CEACAM19, CEACAM5, CEACAM6, CEACAM7, CEBPB, CEBPG, CEMIP, CES3, CFAP263, CFB, CFD, CFI, CHAC1, CHI3L1, CHPF, CLDN9, CLIP2, COL13A1, COL16A1, COL17A1, COL4A1, CREB3L1, CRYL1,
CSTA, CTH, CX3CL1, CXCL11, CYSRT1, DBP, DDIT3, DDIT4, DEGS2, DEPTOR, DES, DHRS2, DKK4, DNPH1, DPEP1, DUSP6, ECM1, ECM2, EDAR, EFNB1, EGFR, EHF, EIF4EBP1, EML2, EMP1,
ENDOD1, ENKD1, EPS8L1, EPS8L3, ERICH2, ERRFI1, ESPN, FADS3, FAHD2A, FAHD2B, FAM167A, FBXO32, FGF21, FGF9, FKBP10, FLNC, FLYWCH1, FOLR1, FOS, FOXO1, FPR2, FPR3, FUT1, GAA, GABARAPL1,
GABARAPL3, GALNT5, GAS6, GCNT3, GDF15, GGACT, GGT1, GGT2P, GGT3P, GGTLC1, GGTLC2, GGTLC3, GJC2, GLI1, GNE, GPR153, GRB10, GRB7, GSAP, GSDMA, GSTM4, GTPBP2, H6PD, HBEGF, HERPUD1,
HINT2, HIVEP2, HKDC1, HLA-DQB1, HLA-DQB2, HOXB9, HPGD, HPN, IDUA, IER5, IER5L, IFIT2, IFITM2, IFITM3, IFNL1, IFNL2, IFNL3, IGFBP6, IGFL2, IGFL3, IGFL4, IGIP, IGSF9B, IL10, IL20RB,
IL2RG, IL7, INHBE, INPP5D, ISG20, ITGA3, ITGA7, JAG2, JDP2, JUND, KCNAB2, KCNC3, KCNN4, KCNQ1, KIF21B, KLF2, KLHL30, KLHL5, KLK14, KLK6, KLK8, KRT13, KRT16, KRT17, KRT23,
KRT6A, KRT6B, KRT6C, KRT81, KRT86, KYAT1, LAMA5, LAMB3, LAT2, LCK, LDLRAD4, LEMD1, LGALS4, LGALS7, LGALS7B, LHPP, LIPH, LONRF1, LPAR5, LPCAT4, LRRC75A, LTBP2, LTBP4, LURAP1L, LY6D,
LY6G6C, LY75, LY75-CD302, LYPD3, LYPD6B, LYRM9, MACROD1, MAP1B, MAPK8IP3, MAPRE3, MBNL2, MCTP1, MEGF6, MEIS3, MEIS3P1, MEIS3P2, MELTF, METTL27, MFGE8, MLXIPL, MNX1, MOCOS, MORN4, MSLN, MTHFD2,
MUC20, MXI1, MYCN, MYH4, MYL12A, MYL12B, MYO15B, MYO1F, NCF2, NDRG1, NECTIN4, NEK3, NNMT, NOD1, NOP53, NOTCH3, NOXA1, NT5M, NTM, NTSR1, NUDT6, NUPR1, OAF, OASL, ONECUT2,
OSBPL5, PABPC1L, PADI1, PADI3, PALD1, PALM3, PAQR5, PCED1A, PCED1B, PCK2, PDCD4, PDE4D, PDF, PDZK1IP1, PEMT, PGGHG, PGLS, PHLDA1, PHYKPL, PIM1, PIP5KL1, PITPNM3, PKD1, PKIB, PLAT,
PLAUR, PLD3, PLP1, PLXNB3, PMAIP1, PODXL, POLR2M, PPARA, PPM1M, PRAP1, PRDM1, PRF1, PRKAB2, PRODH, PROM2, PROX1, PRR15L, PRR5L, PRR7, PRR9, PRSS1, PRSS2, PRSS22, PRSS3, PRSS3P2,
PRX, PSAT1, PSG1, PSG3, PSG4, PSG6, PSG7, PSG8, PSG9, PSPH, PTGES, PTGS2, PTK6, PTP4A3, PTPRM, PTPRU, PTRH1, RAB43, RAB5IF, RAET1E, RAET1G, RAET1L, RASIP1, RBCK1, REEP6,
REG1A, REG1B, REG3A, REG3G, REX1BD, RGS6, RHBDL1, RHEBL1, RHPN1, RIN1, RINL, RNASE1, RORC, RPH3AL, RTN4RL2, S100A14, S100A9, SAV1, SCEL, SCNN1A, SDHAF4, SECTM1, SERPINA3, SERPINB2, SERPINE1,
SERPINF1, SERPING1, SESN2, SH2B3, SH3TC1, SHC2, SHMT2, SKAP1, SLC16A3, SLC16A4, SLC16A5, SLC1A4, SLC1A5, SLC26A9, SLC27A1, SLC28A3, SLC2A1, SLC2A10, SLC2A12, SLC3A2, SLC43A1, SLC4A5, SLC67A1, SLC6A9, SLC7A1,
SLC7A11, SLC7A5, SLCO2B1, SLCO3A1, SLCO4A1, SLFN5, SLPI, SMIM14, SMPX, SNCG, SOWAHB, SP5, SPP1, SPRR2A, SPRR2B, SPRR2D, SPRR2E, SPRR2F, SPRR2G, SRCIN1, SRMS, ST6GALNAC2, STEAP2, SYT7, SYT8,
SYTL1, SYTL5, TACSTD2, TBC1D8, TCEA2, TCP11L2, TEX19, TFF1, TFPI, TGFB3, TGM2, THBS3, THSD4, TLDC2, TLR6, TM4SF1, TMC4, TMEM160, TMEM229B, TMEM45B, TMEM86A, TMPRSS3, TMPRSS4, TMTC4, TNFSF15,
TPGS1, TPPP, TRABD2B, TRAPPC6A, TRIM29, TRPV6, TSC22D1, TSEN15, TSPAN1, TSTD1, TTLL1, TUBE1, TXNIP, UNC93A, UPK2, USH1C, VEGFA, VILL, WARS1, WDR31, XRCC4, YPEL1, YPEL3, ZBTB20, ZBTB32,
ZC3H6, ZNF48, ZNF524

Set: PMC7217064-IJC-146-3354-s004.xlsx-Table S5-Supplementary Table S5 Genes Significantly Upregulated In OC2-transfected AGS Cell Compared To Control ONECUT2
Study: PMC7217064
